Organism: Candida dubliniensis CD36
Source: Gene Ontology annotations
Aspect: biological process
Evidence codes: IEA electronic annotation

Genes annotated directly (1):
- PTC6 (type 2C protein phosphatase): acts upstream of or within, IEA

GO term: positive regulation of autophagosome maturation
Any process that activates or increases the frequency, rate or extent of autophagosome maturation.
Identifier: GO:1901098
Synonyms: activation of autophagosome maturation; positive regulation of autophagic vacuole fusion; positive regulation of autophagosome fusion; up regulation of autophagic vacuole fusion; up regulation of autophagic vacuole maturation; up regulation of autophagosome maturation
Parent terms: is a positive regulation of organelle organization; is a positive regulation of macroautophagy; is a positive regulation of protein-containing complex disassembly; is a regulation of autophagosome maturation
Regulates: positively regulates autophagosome maturation
